TPSB2 (Homo sapiens): relations recorded in curated interaction databases

TPSB2 interacts with ACOT9 (IntAct/BioGRID) [PMID 28514442]; GALNS (IntAct/BioGRID) [PMID 28514442]; HSPA5 (BioGRID) [PMID 33961781]; NCK1 (IntAct) [PMID 17474147]; PC (IntAct/BioGRID) [PMID 28514442]; PIK3R1 (IntAct) [PMID 17474147]; PRKD2 (IntAct/BioGRID) [PMID 28514442, 33961781]; SEL1L (IntAct/BioGRID) [PMID 28514442, 33961781]; TPSAB1 (BioGRID) [PMID 28514442]; TUBA1A (IntAct/BioGRID) [PMID 28514442]; TUBA1C (IntAct/BioGRID) [PMID 28514442, 33961781]; TUBB (BioGRID) [PMID 33961781]; TUBB2A (IntAct/BioGRID) [PMID 28514442, 33961781]; TUBB2B (IntAct/BioGRID) [PMID 28514442]; TUBB3 (IntAct/BioGRID) [PMID 28514442, 33961781]; TUBB4A (IntAct/BioGRID) [PMID 28514442, 33961781]; TUBB4B (BioGRID) [PMID 33961781]; TUBB8 (IntAct/BioGRID) [PMID 28514442, 33961781]; XRCC3 (IntAct/BioGRID) [PMID 28514442].